Organism: Drosophila melanogaster
Source: Alliance of Genome Resources disease annotations
Evidence codes: IEA electronic annotation

Associated genes (1):
- AIMP1 (aaRS-interacting multifunctional protein 1): implicated via orthology, IEA based on AIMP1 (Hsa)

Disease: hypomyelinating leukodystrophy 3
A hypomyelinating leukodystrophy characterized by autosomal recessive inheritance of early infantile onset of global developmental delay, lack of development, lack of speech acquisition, and peripheral spasticity associated with decreased myelination in the central nervous system that has material basis in homozygous mutation in the AIMP1 gene on chromosome 4q24.
Identifier: DOID:0060790
Synonyms: HLD3; leukodystrophy, hypomyelinating, 3; Pelizaeus-Merzbacher-like disease, autosomal recessive, 2; Pelizaeus-Merzbacher-like disease due to AIMP1 mutation; perinatal sudanophilic leukodystrophy
Parent terms: is a autosomal recessive disease; is a hypomyelinating leukodystrophy
